protein kinase CK2 complex
Bos taurus, Gene Ontology annotations

A protein complex that possesses protein serine/threonine kinase activity, and contains two catalytic alpha subunits and two regulatory beta subunits. Protein kinase CK2 complexes are found in nearly every subcellular compartment, and can phosphorylate many protein substrates in addition to casein.

Identifier: GO:0005956
Synonyms: casein kinase II complex
Parent terms: is a intracellular protein-containing complex; is a serine/threonine protein kinase complex
Aspect: cellular component
Evidence codes: IBA biological aspect of ancestor; IEA electronic annotation

Genes annotated directly (3):
- CSNK2B (casein kinase 2 beta): part of, IEA; IBA
- CSNK2A2 (casein kinase 2 alpha 2): part of, IBA
- CSNK2A1 (casein kinase 2 alpha 1): part of, IBA
